Organism: Homo sapiens
Source: Harmonizome dataset PFOCR Pathway Figure Associations 2024
Set type: pathway
Association: protein-pathway associations extracted from figures in published literature
Measurement: association by literature curation

Genes (20):
- TLR4 (toll like receptor 4)
- TRAF6 (TNF receptor associated factor 6)
- MAVS (mitochondrial antiviral signaling protein)
- CARD9 (caspase recruitment domain family member 9)
- ATG16L1 (autophagy related 16 like 1)
- NLRP3 (NLR family pyrin domain containing 3)
- GSDMD (gasdermin D)
- MAPK14 (mitogen-activated protein kinase 14)
- IRAK1 (interleukin 1 receptor associated kinase 1)
- NOD2 (nucleotide binding oligomerization domain containing 2)
- MAPK8 (mitogen-activated protein kinase 8)
- NLRC4 (NLR family CARD domain containing 4)
- NLRP7 (NLR family pyrin domain containing 7)
- NLRP1 (NLR family pyrin domain containing 1)
- NEK7 (NIMA related kinase 7)
- NLRX1 (NLR family member X1)
- NLRP12 (NLR family pyrin domain containing 12)
- NLRP6 (NLR family pyrin domain containing 6)
- CASP1 (caspase 1)
- MYD88 (MYD88 innate immune signal transduction adaptor)

Set: PMC10572711__F2
Major and other possible molecular pathways associated with NLRs in IBD (Pathway Figure Optical Character Recognition, )
Study: PMC10572711
Link: https://pfocr.wikipathways.org/figures/PMC10572711__F2.html
